Organism: Homo sapiens
Source: ChEA3 tissue library, pancreas
Content: genes co-expressed with the factor in samples of this tissue

Co-expressed genes (300):
KMT2C ATXN7 TET2 HELZ EP300 SETD2 PHC3 MBD5 INO80D PHF21A ASH1L DENND4A AAK1 GATAD2B LCOR NPM1P30 HIVEP1 TRIM33 TPM3P1 REV3L XRN1 MASP2 ZC3H6 PRDM2 RICTOR
ANKRD17 CNOT4 RP11-573M3.3 MTRNR2L8 BRD7P4 PRR14L SOX5 RP11-382B18.5 RP11-274B21.1 OCLM RPL12P20 EMSY OLA1P1 PCLO HADHAP1 RFX7 RLIMP1 PHF3 MAPK6P3 UBN2 BACH2 JMJD1C TIGIT PCM1 ZNF571
MFSD1P1 MTND4P14 COX6CP13 SH3BP5 NUTM2HP RP11-927P21.12 ZNF782 YLPM1 HNRNPRP1 CEP68 MTND1P11 MTND5P2 ALMS1 MTND5P26 NCOA1 CTD-2339M3.1 PSMD8P1 RP11-82O19.2 TAC4 AC069063.2 MTND5P14 KAT6A PBOV1 MTND2P2 SPEN
SPRED3 MARF1 DDX18P1 MTRNR2L12 MTCYBP3 TENM1 DAO RP11-571F15.2 RP11-289A15.1 GPATCH2L RP11-332O19.2 IKZF4 BRAF RFKP1 LATS1 POU2F1 HSPD1P11 AC008074.1 MLLT10 UHRF2P1 PPP2R2B RP11-1113L8.6 ARID2 KMT2A HYDIN2
NIPBL RALGAPA1P1 KCNJ6 RP11-393I2.2 CLIP3 BRD10 ASB15 DNAJC19P5 RUNX1T1 RPS29P24 FAM167A CHD2 RP11-537I16.2 ABI2 ZNF462 SLC24A1 RP11-713H12.2 DSCAM HMGB3P7 AC131056.6 FCF1P4 SUMO2P14 PIAS1 EEF1B2P7 NHLRC2
SMG1 ZNF442 CABS1 KCNAB1 MTRNR2L10 GPR75 RP11-834C11.7 AMMECR1LP1 TAS2R15P NPAT DDX3P1 BTBD18 GPR135 RP11-759A9.2 RP11-182I10.1 RSL24D1P8 MTRNR2L1 RC3H1 PDS5B POU6F2 RBBP6 CALM2P2 RP11-382A20.1 ETV6 MTND4LP16
LHFPL7 RP11-359I18.1 KANSL1 TSTD2 FKBP1AP2 VEZF1 AC004893.10 RPL7P39 LRRC37B SETBP1 TNRC6B IQCN NUP214 RP11-328C8.2 PXK RBM33 ZNF746 ZNF292 SLC10A5 NPIPB6 KCTD9P5 MTCO3P17 RNF32 GPRIN3 MORF4L1P1
CTD-2325K12.1 R3HDM1 WAC ZNF407 RP11-392A14.9 ST18 RP11-247I13.6 RP11-677N16.1 RP11-548H18.2 NLRP11 IDI2 KLF7 RP5-926E3.1 NCOA6 MTCO1P11 SCAF4 AGO2 DNAJC19P1 INVS ATXN2 PTH2R MAMLD1 LRRTM2 RP11-17P16.2 CIR1P2
RP3-425C14.6 CTD-2560C21.1 MTCYBP32 RP11-640N20.5 RP11-226E21.4 ELF2 HNRNPA1P29 WDFY2 AC006133.3 BCOR SLC35F4 ZNF655 HNRNPA1P68 RP11-427P5.3 MTCO3P2 RP11-334A14.2 RPRD2 MTRNR2L6 RP11-1113C11.2 RP11-529H22.1 HIVEP2 NDUFA5P2 RP11-927P21.6 RP11-814E24.3 RP11-1023L17.1
HIPK2 RP11-20I6.1 MTCO2P11 SSH2 SOS1 NIFKP8 GRIA3 SUPT20H AIG1P1 KB-1907C4.2 ARHGEF12 RP11-271K11.5 SUMO2P8 MTATP6P11 EBLN2 NFAT5 SPIN2A APC CACNB2 AP000687.1 KMT2E OR5AU1 ELK4 WNK1 RP11-362B23.1
CBLL1 LRCH3 SMG1P1 AKAP6 RP11-384L8.2 EIF4G3 CTD-2010I16.1 RPL31P20 AC012513.4 MTND4P34 QRSL1P3 AURKAP1 BCLAF3 ANKHD1 HSPA8P19 PLGLB1 CARINH ZDHHC14 RP5-859I17.3 LSM3P4 FOXP1 DDX18P5 MTCO3P35 PDK3 REL
ZNF507 BP-21201H5.1 FOXN3 UBQLN1P1 CACNA1D NPIPB4 RP11-12A20.11 RP11-668G10.2 OR1D2 USP24 LRP2BP USP15 NPY6RP KCNJ9 ZNF141 PSMD10P1 ZNF101P2 ARID1B NF1 RP1-130L23.1 RP11-551G24.2 MTND4P10 SEC24B CREBRF C3orf49

Transcription factor: USF3 (upstream transcription factor family member 3)
